# immune dysregulation, neurodevelopmental defects, and colitis

Organism: Mus musculus
Source: Alliance of Genome Resources disease annotations
Evidence codes: IEA electronic annotation

A physical disorder characterized by eye and brain abnormalities, inflammatory bowel disease, immune dysregulation, and other developmental issues that has material basis in homozygous or compound heterozygous mutation in the ITGAV gene on chromosome 2q32.

Associated genes (1):
- Itgav (integrin alpha V): implicated via orthology, IEA based on ITGAV (Hsa)

Identifier: DOID:0070720
Synonyms: IDNDC
Parent terms: is a autosomal recessive disease; is a physical disorder
